# telomere length: increased

Organism: Candida albicans SC5314
Source: Candida Genome Database phenotype annotations

The average length of telomeres.

Genes whose perturbation gives this phenotype (4):
- RAP1 (DNA-binding transcription factor): null, homozygous diploid, classical genetics, extremely long and heterogeneous telomeres (more than 20 kb and less than 1 kb) PMID:20008550
- RAD52 (recombinase): null, homozygous diploid, classical genetics, telomeres are heterogeneous
- TEN1 (Ten1p): null, homozygous diploid, classical genetics, extremely long and heterogeneous telomeres PMID:20008938
- STN1 (Stn1p): null, homozygous diploid, classical genetics, extremely long and heterogeneous telomeres PMID:20008938
